Organism: Mus musculus
Source: miEAA, miRTarBase mature

microRNAs (1):
mmu-miR-146a-5p

microRNA set: Med1
